Curated Gene Ontology annotations of one organism
Evidence codes: ISS sequence or structural similarity

mitochondrial inner membrane (cellular component, GO:0005743)
- mt-cyb (Cytochrome b): located in, ISS

Organism: Sphyrna tiburo tiburo
